Gene set: PMC6547541-13059 2019 1713 MOESM2 ESM.xlsx-Clo UP-Unnamed 25
Species: Homo sapiens
Database: Enrichr library Rummagene signatures
Study: PMC6547541
Set type: gene sets mined from supplementary tables of open-access papers
Resource: https://rummagene.com/

Labelled up (38):
PRKD1, MEIS3P1, SOX4, TTPA, SYT16, RIC3, NRG3, MEIS3P2, SOBP, SNCG, PADI3, TNK2, PSD, TTC32, PF4, RGS9, MEIS3, TNF, RAB26, TMPRSS4, USP2, RUFY3, CARMIL2, VEGFB, PPFIA3,
SLC8A2, TMEM175, XYLT2, SV2A, TMOD1, RAP1GAP2, VWC2L, STMN3, MAPK8IP2, SH2D3C, NR6A1, PDCL3, PF4V1
